deposits
Homo sapiens, Harmonizome dataset GeneRIF Biological Term Annotations

Set type: biological term
Association: gene-biological term associations from literature-supported statements describing functions of genes
Measurement: association by literature curation

Genes (58):
- ANKH (ANKH inorganic pyrophosphate transport regulator)
- APOA1 (apolipoprotein A1)
- APOB (apolipoprotein B)
- APOE (apolipoprotein E)
- APP (amyloid beta precursor protein)
- C4B (complement C4B (Chido/Rodgers blood group))
- CASP3 (caspase 3)
- CEBPD (CCAAT enhancer binding protein delta)
- CHGA (chromogranin A)
- CHGB (chromogranin B)
- CST3 (cystatin C)
- CTLA4 (cytotoxic T-lymphocyte associated protein 4)
- CXCL12 (C-X-C motif chemokine ligand 12)
- CXCR4 (C-X-C motif chemokine receptor 4)
- CYP4V2 (cytochrome P450 family 4 subfamily V member 2)
- DIO3 (iodothyronine deiodinase 3)
- DYSF (dysferlin)
- EFEMP1 (EGF-like fibulin extracellular matrix protein 1)
- EGFR (epidermal growth factor receptor)
- ERBB2 (erb-b2 receptor tyrosine kinase 2)
- EXT1 (exostosin glycosyltransferase 1)
- FLT1 (fms related receptor tyrosine kinase 1)
- FN1 (fibronectin 1)
- GRK2 (G protein-coupled receptor kinase 2)
- HFE (homeostatic iron regulator)
- HIRA (histone cell cycle regulator)
- HTRA1 (HtrA serine peptidase 1)
- IAPP (islet amyloid polypeptide)
- IGF1 (insulin like growth factor 1)
- LAMA1 (laminin subunit alpha 1)
- LECT2 (leukocyte cell derived chemotaxin 2)
- LOC643387
- LOXL1 (lysyl oxidase like 1)
- MAG (myelin associated glycoprotein)
- MAPT (microtubule associated protein tau)
- MERTK (MER proto-oncogene, tyrosine kinase)
- MIF (macrophage migration inhibitory factor)
- MME (membrane metalloendopeptidase)
- MMP7 (matrix metallopeptidase 7)
- NCSTN (nicastrin)
- NOTCH3 (notch receptor 3)
- PIGF (phosphatidylinositol glycan anchor biosynthesis class F)
- POSTN (periostin)
- PRG2 (proteoglycan 2, pro eosinophil major basic protein)
- PRG4 (proteoglycan 4)
- PRNP (prion protein (Kanno blood group))
- RETN (resistin)
- SNCA (synuclein alpha)
- SP1 (Sp1 transcription factor)
- SPP1 (secreted phosphoprotein 1)
- TARDBP (TAR DNA binding protein)
- TFPI (tissue factor pathway inhibitor)
- TFRC (transferrin receptor)
- TGFBI (transforming growth factor beta induced)
- TGM2 (transglutaminase 2)
- TGM3 (transglutaminase 3)
- TTR (transthyretin)
- YWHAE (tyrosine 3-monooxygenase/tryptophan 5-monooxygenase activation protein epsilon)
